Curated Gene Ontology annotations of one organism
Evidence codes: IDA direct assay

catechol oxidase activity (molecular function, GO:0004097)
- PPO (Polyphenol oxidase latent form, chloroplastic): enables, IDA PMID:28812349; enables, IDA PMID:10198084

Organism: Prunus armeniaca
